Organism: Mus musculus
Source: Gene Ontology annotations
Aspect: biological process
Evidence codes: IEA electronic annotation; ISO sequence orthology

Genes annotated directly (2):
- Cacna1d (calcium channel, voltage-dependent, L type, alpha 1D subunit): involved in, IEA
- Cdk5 (cyclin dependent kinase 5): involved in, ISO

GO term: positive regulation of presynaptic cytosolic calcium concentration
Any process that increases the concentration of calcium ions in the presynaptic cytosol.
Identifier: GO:0099533
Parent terms: is a positive regulation of cytosolic calcium ion concentration
Child terms with annotated genes: induction of synaptic vesicle exocytosis by positive regulation of presynaptic cytosolic calcium ion concentration (1)
